Organism: Mus musculus
Source: Gene Ontology annotations
Aspect: biological process
Evidence codes: IBA biological aspect of ancestor; IMP mutant phenotype

Genes annotated directly (1):
- Srgn (serglycin): involved in, IMP PMID:16046402; IBA

GO term: maintenance of granzyme B location in T cell secretory granule
A process in which the protease granyme B is maintained in a secretory granule in a T cell and prevented from moving elsewhere.
Identifier: GO:0033382
Synonyms: maintenance of granzyme B localization in T lymphocyte secretory granule; maintenance of granzyme B localization in T-cell secretory granule; maintenance of granzyme B localization in T-lymphocyte secretory granule
Parent terms: is a maintenance of protease location in T cell secretory granule; part of granzyme B localization to T cell secretory granule
